Transcription factor: POU3F3 (POU class 3 homeobox 3)
Species: Homo sapiens
Database: ChEA3 tissue library, cervix
Content: genes co-expressed with the factor in samples of this tissue

Co-expressed genes (300):
DLX5, FNDC1, LBH, MXRA5Y, FCRL6, ITGA11, ZNF703, C6, FZD1, DTX3, ADRA2A, COL3A1, MAP1LC3A, PAPPA2, DIP2C, IRS1, ZNF532, CYP7B1, TSHB, LYNX1, NOTCH3, MXRA5, NID1, ARMCX2, KCNK13,
NYNRIN, KRTAP17-1, VN1R76P, P3H3, ADGRL2, EFCC1, FOXQ1, SCARF2, SCN5A, LLNLF-191C12.1, RP11-686D22.10, FLNC, MEX3D, TAFA5, IL34, ADAMTS2, PLA2R1, SASH1, RP11-328P23.3, SPSB1, TNFRSF14, GGT7, ZIM2, GPC1, LOXL1,
TSPAN9, KLHL14, APBB1, FSTL1, SLC5A9, RP11-72M10.4, MRC2, SFRP4, EPHB3, KCNH1, LY6D, ZNF316, CTD-2195M15.1, HTRA3, ARHGAP31, IGDCC4, KIR2DL4, GNAI2, MAP3K3, LRIG1, TRIM51JP, ANO3, UBA7, COL1A1, AZIN2,
ZDHHC1, NAP1L4P2, PDGFRB, SALL4P7, TOLLIP, PLA2G4F, CRYBB1, RP11-1033H12.3, RP11-267C16.2, RP11-846F4.11, SETD6P1, FAM133A, CIC, EVA1B, FBXO32, MEIS3P1, ZNF704, PCBP4, CCDC185, SFRP2, PTK7, DUSP26, ARHGAP23, RP11-598D12.5, HMX3,
ZNF275, NAP1L5, PI15, NGF, FAM171A1, COL18A1, OR7E160P, IGFBP5, IGHG4, PLXNB3, SLC10A4, FUT3, ITGB3, NKAIN3, ANOS1, SCNN1B, RHCG, ESR1, AXIN2, NFATC4, RP11-471N19.1, ITM2C, SHC2, HIC1, TRBJ2-7,
DACT1, COL8A2, LRP1, LAMA4, PRSS22, CEBPD, PEBP1P3, MMP11, RP11-747H7.1, ZFHX3, EN1, TSHZ1, KRT13, TGFB1I1, MAP1B, ROBO2, VWA1, TGFB1, PCDH19, NAPA, CCN4, S100A9, EPHB6, SPARCL1, CLEC2L,
SPINK8, RP1-172I22.1, KDR, CADPS2, HAND2, AUTS2, SLC26A9, GPR15, CHST8, GSN, AL513122.2, TNFSF12, EPHA3, PLEKHM2, SOX21, ECE1, JCAD, VANGL2, ZNF853, MFAP2, AKR1E2, BOC, IRF2BP2, VIM, IGHV3-75,
TRANK1, ADAM12, SSC5D, VCAM1, BHLHE22, BACE1, A2ML1, ECRG4, IGKV3-7, RP11-578F21.6, OR13C5, HMX2, RBM24, ZNF428, GIMAP1-GIMAP5, WDTC1, KRT16, CYS1, RP11-1134I14.4, TTYH3, TLN1, PGAP3, WNT5B, ADGRA1, PLEKHG7,
CLIP4, PER3, SKOR2, EEF1A1P40, TMEFF2, TP73, SHISA5, BGN, OR7C1, TECPR1, OR7E11P, IGHJ3, TTC3P1, DCHS1, STMN3, ANKRD35, TGM1, ANKRD26P3, TAGLN, TRPC3, ACP5, FABP5P14, H4C6, MCRIP1, NR2F1,
RP11-302K17.4, COX6B1P6, CTD-2027I19.2, KERA, CRLF1, GJB1, IGFBP2, RP4-654C18.1, CCDC85A, GRIA2, ACVRL1, TAMALIN, CSF1, EPS8L1, EBF4, GSC, LIMD2, SDR9C7, SYNPO2, NEURL1B, GLUL, VILL, TP53I11, C1QC, SCN2A,
MYO3A, H3C11, TRH, PRMT2, KLHDC8B, ITPKC, ITPKB, IGLV1-36, LRRC32, SUN2, EPN3, PRLR, PRXL2B, LIMS2, DPYSL3, PCDHB4, KRT6C, ZNF423, HSF5, CH17-333M13.1, RPS6KA2, LPA, VASN, SHISA3, SP8,
ITGA7, MVB12B, COPZ2, PLVAP, IRAG1, CCDC80, SOD3, PPP1R9B, APOE, COL13A1, STON1-GTF2A1L, VDAC2P4, CCR8, CLIC4, SMO, PTGDS, MUC20, AGPAT3, RP11-768G7.1, CACNA1C, KALRN, ZCCHC24, APLNR, GKN3P, PGLYRP3
